microRNA set: P00008 Axon guidance mediated by Slit Robo
Species: Mus musculus
Database: miEAA, miRWalk Pathways mature

microRNAs (19):
- mmu-miR-24-3p
- mmu-miR-34b-5p
- mmu-miR-19b-3p
- mmu-miR-541-5p
- mmu-miR-124-3p
- mmu-miR-301b-3p
- mmu-miR-9-5p
- mmu-miR-133a-3p
- mmu-miR-425-5p
- mmu-miR-340-5p
- mmu-miR-15a-5p
- mmu-miR-27b-3p
- mmu-miR-297a-5p
- mmu-miR-324-3p
- mmu-miR-149-5p
- mmu-miR-140-5p
- mmu-miR-17-5p
- mmu-miR-150-5p
- mmu-miR-1a-3p
